STK38 (serine/threonine kinase 38)
Homo sapiens, KEA3, prePPI library

Content: binding partners predicted by PrePPI

Interacting proteins (635):
AAK1, ABCF2, ABI1, ABL1, ABL2, ACAP2, ACTR2, ACVR1, ACVR1B, ACVR1C, ACVR2B, ADRB2, AGO3, AKT1, AKT2, AKT3, AMHR2, ANAPC4, ANKFY1, APC, APP, ARRB1, ARRB2, ASAP1, ATM,
ATP1B1, ATP6V1B1, ATP6V1B2, ATXN1, AURKA, AURKC, BARD1, BMP2K, BMP4, BMP7, BMPR1A, BMPR1B, BMPR2, BMX, BRAF, BRSK1, BTK, BTRC, CAB39, CAB39L, CAD, CAMK1, CAMK1D, CAMK2A, CAMK2D,
CAMK2G, CAMKK1, CAMKK2, CAND1, CASK, CASP3, CASP8AP2, CAV1, CAV3, CBLC, CCNA2, CCNB1, CCNC, CCND1, CCND2, CCND3, CCNE1, CCNE2, CCNG1, CCNK, CCNP, CCNT1, CCNT2, CCNY, CD81,
CDC16, CDC27, CDC34, CDC37, CDC42, CDC42BPA, CDC42BPB, CDC42BPG, CDK1, CDK10, CDK11A, CDK11B, CDK13, CDK14, CDK15, CDK19, CDK2, CDK3, CDK4, CDK5, CDK5R1, CDK5R2, CDK6, CDK7, CDK8,
CDK9, CDKL1, CDKL3, CDKN1A, CDKN1B, CDKN2A, CDKN2D, CHEK1, CHEK2, CHUK, CILK1, CIT, CKS1B, CLK2, CLK3, CLK4, COPB1, CREB1, CREBBP, CRK, CRKL, CSK, CSNK1A1, CSNK1A1L, CSNK1D,
CSNK1E, CSNK1G1, CSNK2A1, CSNK2A2, CSNK2A3, CTDP1, CTNNB1, CTR9, CUL1, CUL3, CUL4A, CXCR4, DAPK1, DAPK3, DAXX, DBNL, DCLK1, DDR2, DDX3X, DMPK, DNAJA1, DNAJA2, DNAJA3, DNAJA4, DNAJB1,
DNAJB4, DNAJC13, DSTYK, DUSP10, DUSP16, DUSP19, DUSP2, DUSP22, DUSP3, DUSP6, DUSP7, DUSP8, DUSP9, DVL1, DYNC1H1, DYRK1A, DYRK1B, DYRK2, EED, EGFR, EHMT2, EIF2AK2, EIF2AK3, EIF2AK4, EIF2S1,
EIF4A3, ELAC2, ELAVL1, EP300, EPB41L5, EPHA10, EPHA3, EPHA4, EPHB2, ERBB2, ERBB3, ERN1, ERN2, ERRFI1, ESYT2, EWSR1, EZH1, EZH2, FBXO6, FGFR1, FGFR4, FKBP14, FKBP1A, FLNA, FLT1,
FRS2, FUT8, FYN, FZR1, GADD45A, GAK, GATA3, GNAQ, GNB1, GOLGA4, GPS1, GPS2, GRB2, GRK2, GRK5, GRK6, GSK3A, GSK3B, GTF2H1, H2AC20, H2BC21, H3C1, HCK, HDAC1, HDAC2,
HERC5, HEXIM1, HGF, HIPK1, HIPK3, HNRNPA2B1, HSP90AA1, HSP90AB1, HSPA4, HSPA4L, HSPA5, HSPA8, IBTK, ID2, IGF1R, IKBKB, ILK, ING4, INPP5D, INPPL1, INSR, IQGAP1, IRAK1, IRAK2, IRAK3,
IRAK4, IRS1, IRS2, ISG15, ITGA4, ITK, JAK1, JAK2, JAK3, JARID2, KALRN, KDM1A, KIT, KRAS, KSR1, KSR2, LATS1, LATS2, LAX1, LCK, LIMK1, LIMK2, LRRK1, LRRK2, LYN,
MADD, MAGOH, MAP2K1, MAP2K2, MAP2K3, MAP2K4, MAP2K5, MAP2K6, MAP2K7, MAP3K1, MAP3K10, MAP3K11, MAP3K13, MAP3K2, MAP3K20, MAP3K21, MAP3K3, MAP3K4, MAP3K5, MAP3K6, MAP3K7, MAP3K8, MAP3K9, MAP4K1, MAP4K2,
MAP4K3, MAP4K4, MAP4K5, MAPK1, MAPK11, MAPK12, MAPK13, MAPK14, MAPK15, MAPK3, MAPK4, MAPK6, MAPK8, MAPK8IP1, MAPK8IP3, MAPK9, MAPKAP1, MAPKAPK2, MAPKAPK3, MAPKAPK5, MAPRE1, MARK2, MARK3, MARK4, MAST1,
MAST2, MAST3, MATK, MBIP, MELK, MEN1, MET, MINK1, MKNK1, MLLT1, MMS19, MOB1A, MOB1B, MOB2, MPP1, MRE11, MSH6, MSN, MTOR, MYLK, MYSM1, NBN, NCK2, NCOR1, NDFIP2,
NEK2, NEK7, NEK8, NEK9, NF1, NF2, NFKB1, NKTR, NLK, NOTCH1, NOTCH2, NPM1, NRBP1, NUP62, OXSR1, PABPC1, PABPC1L, PAK1, PAK2, PAK3, PAK4, PAK5, PAK6, PAN3, PDCD10,
PDCD4, PDGFRA, PDGFRB, PDPK1, PFKFB1, PHKG1, PHKG2, PIF1, PIK3CA, PIK3CB, PIK3R4, PIM1, PKIA, PKIB, PKIG, PKM, PKMYT1, PKN1, PKN2, PKN3, PLK1, PLK2, PNCK, POLR2B, POT1,
PPARG, PPFIA1, PPFIA2, PPFIA3, PPFIA4, PPFIBP2, PPP1CA, PPP1R12A, PPP1R2, PPP2CA, PPP2R1A, PRDX3, PRKAA1, PRKAA2, PRKAB1, PRKACA, PRKACB, PRKACG, PRKAG1, PRKAG2, PRKAR1A, PRKAR1B, PRKAR2A, PRKAR2B, PRKCA,
PRKCB, PRKCD, PRKCE, PRKCH, PRKCI, PRKCQ, PRKCZ, PRKD1, PRKD3, PRKX, PRMT5, PRP4K, PSEN1, PSMA1, PSMA2, PSMA3, PSMA4, PSMA7, PSMB1, PSMB4, PSMB5, PSMC2, PSMC5, PSMD1, PSMD11,
PSMD13, PSMD2, PSMD3, PSMD4, PSMD7, PSME3, PTEN, PTK2, PTK2B, PTPN11, PTPRC, PXK, RAB11A, RAB12, RAB31, RAB5A, RAB6A, RAB6B, RAB6C, RAC1, RAD23B, RAD50, RAF1, RAN, RAP1A,
RASA1, RB1, RBL1, RBL2, RCN1, RGS3, RHOA, RHOB, RHOC, RICTOR, RIOK3, RIPK1, RIPK2, RNASEL, ROCK1, ROCK2, ROR1, RPL27A, RPS3, RPS6KA1, RPS6KA2, RPS6KA3, RPS6KA4, RPS6KA5, RPS6KA6,
RPS6KB1, RPS6KB2, RPS8, RRAS, RSF1, RUVBL2, RYK, S100B, SCYL2, SCYL3, SFN, SGK1, SGK2, SGK3, SH2B2, SH3BP5, SHC1, SIK1, SIK3, SIN3A, SIRT1, SLC25A24, SLK, SMAD2, SMAD3,
SMAD4, SMG5, SMURF1, SMURF2, SNRK, SNX6, SOCS1, SOS1, SOS2, SPEG, SPRED1, SPRED2, SPRED3, SPRY2, SPRY4, SPTAN1, SPTBN1, SQSTM1, SRC, SRMS, SRPK1, SRPK2, STAM2, STAT1, STAT3,
STK11, STK17A, STK17B, STK24, STK25, STK26, STK3, STK32A, STK35, STK38, STK38L, STK4, STRADB, SUB1, SUMO1, SYK, TAB2, TAF7, TAFAZZIN, TAOK1, TAOK2, TAOK3, TARS1, TBCK, TBK1,
TCF3, TEC, TERF1, TESK1, TESK2, TFAP4, TGFBR1, TGFBR2, TLK1, TLK2, TNIK, TNKS, TNNI3K, TOP2A, TOP2B, TOR1AIP1, TP73, TRAF2, TRAF6, TRIB1, TRIB2, TRIB3, TRIM25, TRIO, TSC1,
TSC2, TTBK1, TTN, UBB, UBC, UBE2D1, UBE2R2, UBR2, UCHL1, UHMK1, ULK1, ULK2, ULK3, USP7, VAV1, VAV2, VAV3, VCP, VHL, VRK2, VRK3, WEE1, WNK3, YES1, YWHAB,
YWHAE, YWHAG, YWHAH, YWHAQ, YWHAZ, ZAP70, ZBTB1, ZDHHC13, ZEB2, ZGPAT
